# methylation-dependent protein binding

Organism: Mus musculus
Source: Gene Ontology annotations
Aspect: molecular function
Evidence codes: IDA direct assay; ISO sequence orthology

Binding to a protein upon methylation of the target protein.

Genes annotated directly (3):
- L3mbtl3 (L3MBTL3 histone methyl-lysine binding protein): enables, ISO
- Phf20l1 (PHD finger protein 20-like 1): enables, ISO
- Sgf29 (SAGA complex associated factor 29): enables, IDA (has input Cgas) PMID:35210392

Identifier: GO:0140034
Parent terms: is a modification-dependent protein binding
